Organism: Homo sapiens
Source: Enrichr library BioPlex 2017
Set type: proteins that physically interact with the named protein or belong to its complex
Resource: http://bioplex.hms.harvard.edu/

Genes (20):
- ADPGK (ADP dependent glucokinase)
- EFNB2 (ephrin B2)
- GABRE (gamma-aminobutyric acid type A receptor subunit epsilon)
- HLA-DRA (major histocompatibility complex, class II, DR alpha)
- HLA-E (major histocompatibility complex, class I, E)
- IL17RC (interleukin 17 receptor C)
- KLRG2 (killer cell lectin like receptor G2)
- LRRIQ1 (leucine rich repeats and IQ motif containing 1)
- MANSC1 (MANSC domain containing 1)
- MME (membrane metalloendopeptidase)
- MRAP2 (melanocortin 2 receptor accessory protein 2)
- NRROS (negative regulator of reactive oxygen species)
- P2RX2 (purinergic receptor P2X 2)
- PCDHA12 (protocadherin alpha 12)
- PCDHAC2 (protocadherin alpha subfamily C, 2)
- PCDHGA5 (protocadherin gamma subfamily A, 5)
- SCGB2A2 (secretoglobin family 2A member 2)
- ST8SIA4 (ST8 alpha-N-acetyl-neuraminide alpha-2,8-sialyltransferase 4)
- TCTN2 (tectonic family member 2)
- TMPRSS3 (transmembrane serine protease 3)

Gene list: EPHB4
